Compound: PD119542
Species: Homo sapiens
Database: Probes & Drugs

Targets (6):
- MMP1 (matrix metallopeptidase 1): biochemical pActivity 5.19
- MMP13 (matrix metallopeptidase 13): biochemical pActivity 7.32
- MMP2 (matrix metallopeptidase 2): biochemical pActivity 7.96; cellular pActivity 7.96
- MMP3 (matrix metallopeptidase 3): biochemical pActivity 8.05
- MMP7 (matrix metallopeptidase 7): biochemical pActivity 5.12
- MMP9 (matrix metallopeptidase 9): biochemical pActivity 4.8; cellular pActivity 4.8
